Organism: Aspergillus nidulans FGSC A4
Source: Gene Ontology annotations
Aspect: biological process
Evidence codes: IBA biological aspect of ancestor

Genes annotated directly (1):
- ANIA_06993 (xanthine phosphoribosyltransferase): involved in, IBA

GO term: XMP salvage
Any process which produces xanthosine monophosphate from derivatives of it, without de novo synthesis.
Identifier: GO:0032265
Parent terms: is a XMP biosynthetic process; is a purine ribonucleotide salvage
